Organism: Macaca mulatta
Source: Gene Ontology annotations
Aspect: biological process
Evidence codes: IEA electronic annotation

Genes annotated directly (2):
- SLC29A2 (solute carrier family 29 member 2): involved in, IEA
- SLC29A3 (solute carrier family 29 member 3): involved in, IEA

GO term: uracil transmembrane transport
The process in which uracil is transported across a membrane.
Identifier: GO:1903791
Parent terms: is a uracil transport; is a pyrimidine nucleobase transmembrane transport
